Bothrops lutzi: curated Gene Ontology annotations
Source: UniProt-GOA
Evidence codes: ISS sequence or structural similarity

extracellular region (cellular component, GO:0005576)
- U5KJT7 (Lutzicidin): located in, ISS
